Aging, Premature
Homo sapiens, Comparative Toxicogenomics Database

Identifier: MESH:D019588

Marker or mechanism genes (4):
- KL (klotho): PMID 25550330, 9363890
- APP (amyloid beta precursor protein): PMID 23129026
- ERCC6 (ERCC excision repair 6, chromatin remodeling factor): PMID 25440059
- WRN (WRN RecQ like helicase): PMID 21267443
